# sialic acid binding

Organism: Homo sapiens
Source: Gene Ontology annotations
Aspect: molecular function
Evidence codes: IBA biological aspect of ancestor; IC inferred by curator; IDA direct assay; IEA electronic annotation; IMP mutant phenotype; ISS sequence or structural similarity; TAS traceable author statement

Binding to a sialic acid, a N- or O- substituted derivative of neuraminic acid, a nine carbon monosaccharide. Sialic acids often occur in polysaccharides, glycoproteins, and glycolipids in animals and bacteria.

Genes annotated directly (12):
- AGRN (agrin): enables, ISS
- ST8SIA4 (ST8 alpha-N-acetyl-neuraminide alpha-2,8-sialyltransferase 4): enables, IC PMID:10766765
- ADIPOQ (adiponectin, C1Q and collagen domain containing): enables, IDA PMID:19855092
- SELE (selectin E): enables, IDA PMID:7680663; IBA
- ST8SIA2 (ST8 alpha-N-acetyl-neuraminide alpha-2,8-sialyltransferase 2): enables, IC PMID:10766765
- SIGLEC11 (sialic acid binding Ig like lectin 11): enables, IDA PMID:11986327; IBA
- CD33 (CD33 molecule): enables, IMP PMID:15597323; IMP PMID:7718872; IBA
- CD22 (CD22 molecule): enables, TAS PMID:15240561; ISS; IBA; IEA
- SELP (selectin P): enables, IDA PMID:7680663; IBA; IEA
- MAG (myelin associated glycoprotein): enables, ISS; IBA; IEA
- ST8SIA3 (ST8 alpha-N-acetyl-neuraminide alpha-2,8-sialyltransferase 3): enables, IC PMID:9826427
- FCN1 (ficolin 1): enables, IDA PMID:20032467; IDA (occurs in mononuclear leukocyte; occurs in granulocyte) PMID:20400674; IEA

Genes annotated directly: enables, IBA (10):
SELL, SIGLEC10, SIGLEC12, SIGLEC14, SIGLEC16, SIGLEC5, SIGLEC6, SIGLEC7, SIGLEC8, SIGLEC9

Identifier: GO:0033691
Parent terms: is a carboxylic acid binding; is a carbohydrate derivative binding
